# Ewing sarcoma

Organism: Danio rerio
Source: Alliance of Genome Resources disease annotations
Evidence codes: IEA electronic annotation

A connective tissue cancer that has material basis in neural crest cells derives from undeveloped, undifferentiated neuroectoderm.

Associated genes (4):
- ewsr1a (EWS RNA binding protein 1a): implicated via orthology, IEA based on EWSR1 (Hsa)
- ewsr1b (EWS RNA-binding protein 1b): implicated via orthology, IEA based on EWSR1 (Hsa)
- grtp1a (growth hormone regulated TBC protein 1a): implicated via orthology, IEA based on MSB3 (Sce), MSB4 (Sce)
- grtp1b (growth hormone regulated TBC protein 1b): implicated via orthology, IEA based on MSB3 (Sce), MSB4 (Sce)

Identifier: DOID:3369
Synonyms: ES; Ewing's family localized tumor; Ewing's Sarcoma; Ewing's sarcoma/peripheral primitive neuroectodermal tumor; Ewing's Tumor; Ewings sarcoma
Parent terms: is a sarcoma; is a connective tissue cancer
